Gene set: MP:0002590 increased mean corpuscular volume
Species: Mus musculus
Database: Enrichr library MGI Mammalian Phenotype 2017
Set type: genes associated with a phenotype

Genes (114):
Ackr5, Aldh3a2, Ampd3, Appl2, Areg, Arpc4, Arrb1, Aspa, Atxn3, Aurka, Bbs5, Bhlhe40, Bmp7, Bnip3l, Btg2, Btrc, C1ORF112, Castor1, Cdk5rap2, Cdk6, Clec10a, Clpp, Clstn1, Cyb5d1, Dact2,
Dcaf10, Dkk3, Dnaaf2, Eif2ak1, Elmod1, Enam, Enc1, Epb41l5, Epc1, Esyt3, Exoc6, Fam53b, Fanca, Fbxo7, Fgf11, Foxo3, Foxp3, Gprc5c, Hjv, Hk1, Hpcal4, Htr1f, Irf8, Itch, Itgb3,
Itsn2, Jmjd8, Kcnb1, Kcnn4, Kif20a, Kit, Kitl, Klf13, Ldha, Lepr, Lmo2, Lyst, Mast2, Mgat4b, Mgst3, Mgat2, Myo1c, Mysm1, Nipsnap1, Nmnat1, Nol8, Npm1, Nptn, Osm, Pa2g4,
Pdgfb, Pear1, Pklr, Pnpt1, Polg, Prkdc, Prkg1, Rad18, Ranbp10, Rhobtb3, Rhou, Rpa1, Rps6kl1, Rps7, Sdc4, Secisbp2, Serpinb5, Slc29a1, Slc38a10, Slc40a1, Slc44a5, Slc4a1, Smap1, Snai2, Sorbs2,
Sox13, Spns2, Spta1, Tbc1d4, Thsd1, THUMPD3-AS1, Timp3, Tpi1, Trpc2, Trrap, Ulk1, Xbp1, Zfp346, Zscan2
